Organism: Mus musculus (genes given as human orthologs)
Source: Harmonizome dataset MPO Gene-Phenotype Associations
Set type: phenotype
Association: gene-phenotype associations from phenotyping studies of knockout mice
Measurement: association by various assays depending on phenotype

Genes (12):
AKAP13 ARID3A ATP11C BCL3 CD22 CD79A EPS15 HAX1 MTOR PTPN22 SPNS2 SYK

Set: abnormal transitional stage t1 b cell morphology
any structural anomaly of a type of transitional stage B cell that migrates from the bone marrow into the peripheral circulation, and finally to the spleen; this cell type has the phenotype surface IgM-positive, surface IgD-negative, CD21-negative, CD23-negative, and CD62L-negative (Mammalian Phenotype Ontology, MP_0009919)
Link: http://www.informatics.jax.org/searches/Phat.cgi?id=MP:0009919
